# Endothelial cell, Gall bladder

Organism: Homo sapiens
Source: CellMarker 2.0
Tissue: Gall bladder
Condition: normal

Marker genes (2):
- CD34 (CD34 molecule): experiment (PMID 35075805)
- PECAM1 (platelet and endothelial cell adhesion molecule 1): experiment (PMID 35075805)

Cell Ontology: CL:0000115
Papers: Patient-derived organoids for personalized gallbladder cancer modelling and drug screening. Clinical and translational medicine 2022 (PMID 35075805)
